# mitotic cytokinesis checkpoint signaling

Organism: Candida parapsilosis CDC317
Source: Gene Ontology annotations
Aspect: biological process
Evidence codes: IEA electronic annotation

A signaling process that contributes to a mitotic cell cycle checkpoint that detects a defect in cytokinesis and prevents further rounds of nuclear division until cytokinesis is completed.

Genes annotated directly (3):
- BMH1 (14-3-3 family protein): acts upstream of or within, IEA
- CDC14 (phosphoprotein phosphatase): acts upstream of or within, IEA
- DBF2 (serine/threonine-protein kinase): acts upstream of or within, IEA

Identifier: GO:0044878
Synonyms: mitotic cytokinesis checkpoint; signal transduction involved in mitotic cytokinesis checkpoint; signaling pathway involved in mitotic cytokinesis checkpoint; signalling cascade involved in mitotic cytokinesis checkpoint
Parent terms: is a mitotic cell cycle checkpoint signaling; is a negative regulation of G2/M transition of mitotic cell cycle
